Compound: WAY-385352
Species: Homo sapiens
Database: Probes & Drugs

Targets (6):
- HTT (huntingtin): biochemical pActivity 4.95
- LMNA (lamin A/C): biochemical pActivity 4.5
- MAPT (microtubule associated protein tau): biochemical pActivity 5.05
- NOD2 (nucleotide binding oligomerization domain containing 2): biochemical pActivity 4.77
- POLB (DNA polymerase beta): biochemical pActivity 5.4
- RORC (RAR related orphan receptor C): biochemical pActivity 4.8
